microRNA set: SAG
Species: Homo sapiens
Database: miEAA, TransmiR Transcription factors precursor

microRNAs (1):
hsa-mir-4485
